4-hydroxyproline metabolic process (GO:0019471)
Caenorhabditis elegans, WormEnrichr library Coexpression Predicted GO Biological Process 2018

Set type: genes predicted for the term from their co-expression with genes already linked to it

Genes (177):
acn-1, acy-3, afd-1, agmo-1, ajm-1, alg-1, alp-1, apa-2, apl-1, asd-2, atf-2, atgp-1, B0198.3, bicd-1, blmp-1, bre-1, bus-24, bus-4, bus-8, C05C8.7, C14B9.2, C14H10.3, C38H2.2, cdh-3, ceh-20,
chw-1, clec-78, col-128, col-76, col-99, cpt-4, crb-1, crt-1, cwn-1, cyn-5, cysl-1, D1005.2, daf-6, deb-1, dep-1, dgn-1, dhp-2, dlg-1, dnj-7, dpy-11, dpy-18, dpy-2, dpy-3, dpy-31, dpy-7,
dpy-8, dre-1, dys-1, ebax-1, eff-1, efn-2, egl-15, egl-30, egl-44, emb-9, epi-1, eps-8, exc-7, F11E6.8, F26A10.2, F35H10.10, F36H9.5, F43B10.1, frm-2, ftt-2, gldi-7, glf-1, grdn-1, grh-1, hlb-1,
hsp-3, ile-2, jac-1, jmjd-3.1, K02G10.5, kin-20, klc-2, lam-1, lam-2, ldb-1, let-2, let-268, let-4, let-653, let-805, lgc-27, lin-1, lin-17, lin-42, lit-1, lon-3, lon-8, lpr-4, lpr-6, lrch-1,
lrp-1, madd-2, madf-5, mboa-1, mig-10, mig-15, mig-6, mlt-10, mnr-1, myrf-1, nab-1, nhx-9, nid-1, nstp-9, nsy-4, pat-2, pat-4, pdi-2, peb-1, pha-4, phy-2, plx-2, ptr-1, ptr-18, ptr-4,
ptrn-1, pxn-2, qua-1, R03E9.2, rgl-1, rrc-1, sdha-1, sdpn-1, sec-16A.2, set-30, shn-1, soc-2, spc-1, spon-1, sqt-1, sqt-2, sqt-3, strm-1, sup-12, sup-37, syd-2, syg-1, syg-2, sym-2, T04B8.5,
T06A4.3, T12E12.6, T14G8.3, tln-1, toca-1, tsp-14, twf-2, twk-11, uggt-1, uig-1, unc-112, unc-44, unc-5, unc-52, unc-53, unc-6, unc-70, unc-82, unc-83, vab-19, W09D10.5, wrt-1, Y105E8B.9, ZC190.4, zipt-7.2,
zmp-2, zoo-1
